Organism: Mus musculus
Source: miEAA, miRWalk GO mature

microRNAs (10):
mmu-miR-136-5p mmu-miR-149-5p mmu-miR-15a-5p mmu-miR-17-5p mmu-miR-19b-3p mmu-miR-301b-3p mmu-miR-362-5p mmu-miR-425-5p mmu-miR-541-5p mmu-miR-758-3p

microRNA set: GO0032435 negative regulation of proteasomal ubiquitin dependent protein catabolic process
